GO term: UDP-glucose 6-dehydrogenase activity
Species: Bos taurus
Database: Gene Ontology annotations
Description: Catalysis of the reaction: H2O + 2 NAD+ + UDP-alpha-D-glucose = 3 H+ + 2 NADH + UDP-alpha-D-glucuronate.
Identifier: GO:0003979
Parent terms: is a oxidoreductase activity, acting on the CH-OH group of donors, NAD or NADP as acceptor
Aspect: molecular function
Evidence codes: IEA electronic annotation; ISS sequence or structural similarity

Genes annotated directly (1):
- UGDH (UDP-glucose 6-dehydrogenase): enables, IEA; ISS
